# TG(22:1(13Z)/20:4(5Z,8Z,11Z,14Z)/18:3(9Z,12Z,15Z))

Organism: Homo sapiens
Source: Harmonizome dataset HMDB Metabolites of Enzymes
Set type: metabolite
Association: protein-metabolite associations by manual literature curation
Measurement: association by literature curation

Genes (34):
- APOA1 (apolipoprotein A1)
- APOA4 (apolipoprotein A4)
- APOA5 (apolipoprotein A5)
- APOB (apolipoprotein B)
- APOC3 (apolipoprotein C3)
- APOE (apolipoprotein E)
- CD36 (CD36 molecule (CD36 blood group))
- CEL (carboxyl ester lipase)
- CES1 (carboxylesterase 1)
- CETP (cholesteryl ester transfer protein)
- CPT1A (carnitine palmitoyltransferase 1A)
- CPT1B (carnitine palmitoyltransferase 1B)
- CPT2 (carnitine palmitoyltransferase 2)
- DGAT1 (diacylglycerol O-acyltransferase 1)
- DGAT2 (diacylglycerol O-acyltransferase 2)
- LIPA (lipase A, lysosomal acid type)
- LIPC (lipase C, hepatic type)
- LIPE (lipase E, hormone sensitive type)
- LIPF (lipase F, gastric type)
- LIPG (lipase G, endothelial type)
- LPL (lipoprotein lipase)
- MGLL (monoglyceride lipase)
- MOGAT1 (monoacylglycerol O-acyltransferase 1)
- MOGAT2 (monoacylglycerol O-acyltransferase 2)
- MOGAT3 (monoacylglycerol O-acyltransferase 3)
- MTTP (microsomal triglyceride transfer protein)
- P4HB (prolyl 4-hydroxylase subunit beta)
- PLB1 (phospholipase B1)
- PNLIP (pancreatic lipase)
- PNLIPRP1 (pancreatic lipase related protein 1)
- PNLIPRP2 (pancreatic lipase related protein 2 (gene/pseudogene))
- PNPLA3 (patatin like domain 3, 1-acylglycerol-3-phosphate O-acyltransferase)
- PNPLA4 (patatin like domain 4, phospholipase and triacylglycerol lipase)
- SLC27A1 (solute carrier family 27 member 1)

Link: http://www.hmdb.ca/metabolites/HMDB51741
